Organism: Homo sapiens
Source: miEAA, miRTarBase mature

microRNAs (55):
hsa-miR-4441, hsa-miR-4522, hsa-miR-367-3p, hsa-miR-216b-5p, hsa-miR-6888-3p, hsa-miR-6511a-5p, hsa-miR-3174, hsa-miR-6773-3p, hsa-miR-6499-3p, hsa-miR-4649-5p, hsa-miR-6840-3p, hsa-miR-455-3p, hsa-miR-92b-3p, hsa-miR-665, hsa-miR-4486, hsa-miR-92a-3p, hsa-miR-3664-5p, hsa-miR-32-5p, hsa-miR-550b-2-5p, hsa-miR-25-3p, hsa-miR-181a-2-3p, hsa-miR-363-3p, hsa-miR-4432, hsa-miR-26b-5p, hsa-miR-1827,
hsa-miR-7977, hsa-miR-34b-3p, hsa-miR-1910-3p, hsa-miR-4270, hsa-miR-1277-5p, hsa-miR-4785, hsa-miR-3612, hsa-miR-4635, hsa-miR-3145-5p, hsa-miR-4696, hsa-miR-31-5p, hsa-miR-3120-5p, hsa-miR-4267, hsa-miR-211-3p, hsa-miR-4257, hsa-miR-377-5p, hsa-miR-6086, hsa-miR-519d-5p, hsa-miR-5186, hsa-miR-5187-3p, hsa-miR-6507-3p, hsa-miR-1227-3p, hsa-miR-650, hsa-miR-6729-5p, hsa-miR-6516-5p,
hsa-miR-6510-3p, hsa-miR-4695-5p, hsa-miR-34c-3p, hsa-miR-6754-5p, hsa-miR-2467-3p

microRNA set: GUF1
